Organism: Homo sapiens
Source: MSigDB 2026.2.Hs, GO biological process

Members (87):
INS, PRKAG1, INSR, SLC4A4, PPARA, PARP1, STAT3, ME1, GAPDHS, ANTKMT, PRKN, MLST8, PINK1, GIT1, PFKFB1, ATPSCKMT, ALDOB, GUCA1ANB-GUCA1A, RPTOR, STING1, NDUFC2, ACMSD, SIRT6, MIR675, PRXL2C,
TMSB4X, PID1, SRC, ARNT, ADCY10, NUPR1, ZBTB7A, GUCA1A, NCOR1, IGF1, ZBTB20, FLCN, DNAJC30, JMJD8, DNM1L, HNF1A, PRKAG3, IL4, MLXIPL, SLC2A6, FIS1, VCP, PFKFB2, TREM2, TIGAR,
PRKAA2, PFKFB3, ACTN3, LACC1, SPHK2, CBFA2T3, EIF6, TAFAZZIN, P2RX7, FBP1, UCHL1, ATP5IF1, OGT, TP53, PRKAA1, GCK, GCKR, PSEN1, IFNG, MACROH2A1, RD3, ENO1, TSPO, PFKFB4, PPP2CA,
APP, PRKAG2, ME2, HDAC4, PRKACA, HIF1A, TRIM63, ARL2, BEND3, EP300, MAP2K1, MTOR

Gene list: GOBP_REGULATION_OF_NUCLEOTIDE_METABOLIC_PROCESS
regulation of nucleotide metabolic process
Exact source: GO:0006140
